Organism: Homo sapiens
Source: ChEA3 tissue library, pancreas
Content: genes co-expressed with the factor in samples of this tissue

Co-expressed genes (300):
IRF4 CCR6 WDFY4 TCL1A NFATC3 CD37 CD79B RIPOR2 TRAF3IP3 GAPT AFF3 DOCK8 PTPRCAP TAGAP SP140 NCKAP1L ARHGAP15 NCF1 WAS PTPRC DOK2 RCSD1 IL16 DOCK2 JAML
CLEC17A RHOH TRBC1 IKZF3 NCF1B SWT1 STAP1 BTLA ZEB2 ARHGAP9 ARHGAP25 CD48 LY86 IKZF1 CTB-133G6.1 RUBCNL MYO1G GMFG BANK1 AKNA EVI2A HCLS1 CYTIP CD3E STK17B
FAM78A ICAM3 SNX20 P2RY10 IGHD TRGC2 EVI2B BCL11A SLAMF1 CD52 LST1 MNDA IL2RB BCL11B PSTPIP1 UTS2 NHSL2 SASH3 TRAC CD53 PIK3R5 RASSF2 TIPE2 APBB1IP CR1
CD180 BTK PHACTR1 FGR GIMAP7 TLR10 SLA SLAMF6 IRAG2 CD2 P2RY8 GVINP1 PTPN6 HVCN1 IRF8 C12orf42 FCMR NCF1C LCP2 FCRL3 ARHGEF6 CORO1A TIFAB AC009950.1 FAM30C
MATK AL078584.1 TASL ARL11 LSP1 PIK3CG TCEANC KLRK1 PYHIN1 PPP1R16B ZNF831 TNFSF8 CD247 PRKCB FCGR3B LILRA4 CHI3L2 NCR1 LRRC37A15P GPR65 HLA-DPB1 PLEK POC1B TRAT1 C11orf21
BCL2 GIMAP4 FCHSD2 CXCR1 AIF1 ZCCHC7 SH2D3C TMEM71 CXCR2 GPSM3 S100A8 MYO1F GIMAP5 TBX21 CYBB LCP1 STK10 MAP4K1 TRBV29-1 GAB3 JAK2 NLRC3 CNTRL NCF2 FCRL6
RP11-75L1.2 UBASH3A FLI1 MARCHF1 DTHD1 TRGV7 EPB41 TYROBP KLRB1 MEF2C FYB1 TRGV4 GIMAP1 NKG7 FNBP1 MEFV SIGLEC14 FGD3 CX3CR1 TESPA1 AC013264.1 STK4 IL7R BMS1P7 MS4A1
BLK LRRK2 SKAP1 PTPN22 CYRIA CD28 MBNL3 NCF4 ARHGDIB S100A9 AGTPBP1 ABI3 PRKCH RP11-1094M14.8 INPP5D VPREB3 GIMAP6 CLEC10A CD5L STX11 HBA1 SAMSN1 TFEC SMAP2 C1DP5
GPR174 H4C13 GYPB PARVG FCN1 CD46P1 LYL1 FLACC1 RUNX3 CALHM6 SH2D1A SP110 C1orf162 ADGRE1 LYN CFP SLC4A1 ANKRD44 SCLT1 EBF1 CARD8 BCL2A1 IPCEF1 FPR1 IGHV1-46
ITGAL HBA2 MSX2P1 P2RY13 TRGC1 PIK3CD MORC3 GNLY CD1C LCK ARHGAP30 CST7 CAMK4 GIT2 TRBV5-1 HCK FBXW7 NIN TRGV3 DNASE1L3 POU2F2 TKTL1 GIMAP2 CASP1 CD300A
ZNF366 FCGR3A FTH1P22 MPEG1 BIN2 S100A12 HEMGN C19orf38 AQP9 PIP4K2A PCMTD1 GBP5 CSF2RB NFATC2 ANO2 GIMAP8 EFCAB13 MEOX2 RASAL3 FOXP3 BTN3A2 SYK THEMIS MOB3A GZMB
SELL SLC46A2 PAN3 CELF2 BEND4 PRF1 H3C11 IGLL5 APOBEC3D BCL2L2-PABPN1 TCL1B LAX1 RFTN1 WIPF1 GNGT2 H1-3 SSH2 CEACAM3 NLRC4 CRLF3 LINGO3 LAIR2 RASGRP4 TCP11L2 CD244

Transcription factor: PAX5 (paired box 5)
